# TRANSCRIPTIONAL REGULATION AND SIGNAL TRANSDUCTION

Organism: Homo sapiens
Source: Enrichr library CM4AI U2OS Protein Localization Assemblies
Set type: subunits of a protein complex or assembly
Resource: https://cm4ai.org/

Genes (9):
FGF1, GMEB1, GMEB2, GPC4, GTF2I, GTF3C5, MAX, TMEM94, TRERF1
